Sec61 translocon complex
Arabidopsis thaliana, Gene Ontology annotations

A translocon complex that contains a core heterotrimer of conserved alpha, beta and gamma subunits, and may contain additional proteins (translocon-associated proteins or TRAPs); in budding yeast the core proteins are Sec61p, Sbh1p, and Sss1p. The Sec61 translocon complex functions in cotranslational and posttranslational translocation events.

Identifier: GO:0005784
Parent terms: is a translocon complex
Aspect: cellular component
Evidence codes: IBA biological aspect of ancestor; IEA electronic annotation

Genes annotated directly (5):
- AT1G78720 (SecY protein transport family protein): part of, IBA
- AT2G34250 (SecY protein transport family protein): part of, IBA
- AT3G60540 (Preprotein translocase Sec, Sec61-beta subunit protein): part of, IEA
- AT5G60460 (Preprotein translocase Sec, Sec61-beta subunit protein): part of, IEA
- SEC61 BETA (Preprotein translocase Sec, Sec61-beta subunit protein): part of, IEA
